GO term: SNARE binding
Species: Bos taurus
Database: Gene Ontology annotations
Description: Binding to a SNARE (soluble N-ethylmaleimide-sensitive factor attached protein receptor) protein.
Identifier: GO:0000149
Synonyms: SNAP receptor binding
Parent terms: is a protein binding
Child terms with annotated genes: syntaxin binding (11)
Aspect: molecular function
Evidence codes: IBA biological aspect of ancestor; IDA direct assay; IEA electronic annotation; ISS sequence or structural similarity

Genes annotated directly (3):
- GABARAPL2 (GABA type A receptor associated protein like 2): enables, IDA PMID:10747018
- STX17 (syntaxin 17): enables, ISS; IBA; IEA
- VTI1B (vesicle transport through interaction with t-SNAREs 1B): enables, IEA; IBA

Genes annotated directly: enables, IBA (25):
STX1B, SYT17, EXOC3L4, STX4, SEC24B, STX5, SYT1, SYT10, SYT8, STX1A, SYT15B, CPLX2, STX8, SEC24A, NBAS, STX19, VAMP7, EXOC3L2, EXOC3L1, CPLX1, GOSR2, LOC112443175, SYT12, EXOC3, SYT3

Genes annotated directly: enables, IBA; IEA (5):
- CPLX3 (complexin 3)
- CPLX4 (complexin 4)
- SEC24C (SEC24 homolog C, COPII coat complex component)
- SEC24D (SEC24 homolog D, COPII coat complex component)
- STX7 (syntaxin 7)

Genes annotated directly: enables, IEA (12):
- ANKRD27 (ankyrin repeat domain 27)
- BAIAP3 (BAI1 associated protein 3)
- LRRK2 (leucine rich repeat kinase 2)
- PICALM (phosphatidylinositol binding clathrin assembly protein)
- SNAP25 (synaptosome associated protein 25)
- SNAP29 (synaptosome associated protein 29)
- SNAPIN (SNAP associated protein)
- SNCA (synuclein alpha)
- STXBP1 (syntaxin binding protein 1)
- STXBP2 (syntaxin binding protein 2)
- STXBP3 (syntaxin binding protein 3)
- SYT7 (synaptotagmin 7)

Further genes annotated to more specific terms (7):
- VAMP1 (vesicle associated membrane protein 1)
- VAMP8 (vesicle associated membrane protein 8)
- SNAP47 (synaptosome associated protein 47)
- VAMP2 (vesicle associated membrane protein 2)
- STXBP5L (syntaxin binding protein 5L)
- VPS52 (VPS52 subunit of GARP complex)
- VAMP3 (vesicle associated membrane protein 3)
